# regulation of SA node cell action potential

Organism: Macaca mulatta
Source: Gene Ontology annotations
Aspect: biological process
Evidence codes: IEA electronic annotation

Any process that modulates the frequency, rate or extent of action potential creation, propagation or termination in an SA node cardiac myocyte. This typically occurs via modulation of the activity or expression of voltage-gated ion channels.

Genes annotated directly (2):
- ANK2 (ankyrin 2): involved in, IEA
- RYR2 (ryanodine receptor 2): involved in, IEA

Identifier: GO:0098907
Synonyms: regulation of SA node cardiac muscle cell action potential; regulation of SAN cardiac muscle cell action potential; regulation of sinoatrial node cardiac muscle cell action potential
Parent terms: is a regulation of cell communication; is a regulation of cardiac muscle cell action potential
Regulates: regulates SA node cell action potential
